defense response
Macaca mulatta, Gene Ontology annotations

Reactions, triggered in response to the presence of a foreign body or the occurrence of an injury, which result in restriction of damage to the organism attacked or prevention/recovery from the infection caused by the attack.

Identifier: GO:0006952
Synonyms: defence response; physiological defense response
Parent terms: is a response to stress
Child terms with annotated genes: behavioral defense response (8); defense response to tumor cell (10); respiratory burst involved in defense response (2); inflammatory response (240); cellular defense response (7); defense response to bacterium (214); defense response to fungus (31); defense response to virus (188); defense response to other organism (508)
Aspect: biological process
Further genes annotated only to more specific terms: 737
Evidence codes: IBA biological aspect of ancestor; IEA electronic annotation

Genes annotated directly (1):
- ACOD1 (aconitate decarboxylase 1): involved in, IBA; IEA

Genes annotated directly: involved in, IEA (87):
A0A1D5QQV7, A0A5F7ZH18, A0A5F8ADS5, APOBEC3A, APOBEC3C, APOBEC3G, CAMP, CD40, CD83, CST3, CXCL1, CXCL10, CXCL11, CXCL12, CXCL13, CXCL3, CXCL6, CXCL8, CXCL9, DEFA1, DEFA4, DEFA6, DEFB1, DEFB130B, DEFB4,
FADD, H9H4Y2, HCK, IFNA10, IFNA13, IFNA2, IFNB1, IFNE, IFNGR1, IFNK, IFNL1, IFNL3, IL36R, KLRK1, LOC100424064, LOC106994757, LOC106995851, LOC114675435, LOC114675439, LOC114676064, LOC114680396, LOC574308, LOC574310, LOC574382, LOC574383,
LOC694235, LOC694631, LOC696117, LOC701946, LOC703390, LOC709755, LOC710487, LOC710568, LOC710751, LOC711329, LYN, MFHAS1, MNP2, OAS1, OAS2, OAS3, OASL, P60031, P60032, P82319, P82320, PF4, PF4V1, PPBP, PRF1,
ROAD-1, ROAD2, RTD1A, RTD1B, RTD1C, SP100, SP140, SP140L, SPAG11B, TBK1, TYROBP, WAS

Genes annotated directly: involved in, IBA (15):
STAT5B, DUOX1, NOX5, STAT4, NOX3, STAT1, DUOX2, STAT6, STAT5A, CYBB, SSC5D, STAT2, NOX1, NOX4, STAT3
